trans-golgi network membrane
Homo sapiens, Harmonizome dataset GO Cellular Component Annotations

The lipid bilayer surrounding any of the compartments that make up the trans-Golgi network. (Gene Ontology, GO_0032588)

Link: http://amigo.geneontology.org/amigo/term/GO:0032588
Set type: cellular component
Association: gene-cellular component associations from curated gene annotations
Measurement: association by literature curation

Genes (41):
AP1B1 AP1G1 AP1M1 AP1M2 AP1S1 AP1S2 AP1S3 ARFIP1 ARFIP2 CABP7 CALN1 CD74 CLIP3 CLTA CLTC GOLPH3L HLA-DPA1 HLA-DPB1 HLA-DQA2 HLA-DQB1 HLA-DQB2 HLA-DRA HLA-DRB1 HLA-DRB3 HLA-DRB4
HLA-DRB5 KIF13A LGR5 LGR6 LLGL1 MARCHF1 MMP24 MYO1B PLD4 RAB31 SCAMP2 SCAMP5 SLC24A5 STX6 TMEM165 TMEM79
